Organism: Drosophila melanogaster
Source: FlyBase phenotype annotations (phenotypic class, or the anatomical structure affected)

Genes whose perturbation gives this phenotype (11):
- sog (short gastrulation): sog<Y506> PMID:10727857
- pnt (pointed): pnt<2> PMID:1349523
- brk (brinker): brk<F124> PMID:10727857
- sim (single-minded): sim<2> PMID:1349523
- hb (hunchback): hb<12> PMID:1349523
- spi (spitz): spi<1> PMID:1349523
- rho (rhomboid): rho<7M43> PMID:1349523
- fand (fandango): fand<fas-2> PMID:10648227; fand<fas-1> PMID:10648227
- dl (dorsal): dl<1> PMID:1349523
- Scr (Sex combs reduced): Scr<4> PMID:9431815; Scr<4> PMID:1349523; Scr<2> PMID:1349523; 1 more
- fkh (fork head): fkh<6> PMID:10976053

Phenotype: embryonic primordium of adult salivary gland
Primordium of the dorsal closure embryo that give rise to the salivary gland imaginal ring which in turn develops into the adult salivary gland.
Identifier: FBbt:00000443
Synonyms: adult salivary gland primordium
Parent terms: is a embryonic imaginal tissue; is a primordium; is a ventral ectoderm derivative; part of dorsal closure embryo
